# Darier Disease, Acral Hemorrhagic Type

Organism: Homo sapiens
Source: Rat Genome Database disease ontology annotations
Evidence codes: IAGP association of genotype and phenotype

Genes annotated directly (1):
- ATP2A2 (ATPase sarcoplasmic/endoplasmic reticulum Ca2+ transporting 2): IAGP from ClinVar; IAGP from ClinVar PMID:10441324

Identifier: DOID:9001956
Parent terms: is a keratosis follicularis
